# sphingolipid delta-4 desaturase activity

Organism: Candidozyma auris
Source: Gene Ontology annotations
Aspect: molecular function
Evidence codes: IEA electronic annotation

Catalysis of the reaction: an N-acylsphinganine + 2 Fe(II)-[cytochrome b5] + O2 + 2 H+ = an N-acylsphing-4-enine + 2 Fe(III)-[cytochrome b5] + 2 H2O.

Genes annotated directly (2):
- B9J08_000787: enables, IEA
- B9J08_002536: enables, IEA

Identifier: GO:0042284
Synonyms: delta-4 sphingolipid desaturase activity
Parent terms: is a oxidoreductase activity, acting on paired donors, with oxidation of a pair of donors resulting in the reduction of molecular oxygen to two molecules of water
